# lacrimoauriculodentodigital syndrome 3

Organism: Rattus norvegicus
Source: Rat Genome Database disease ontology annotations
Evidence codes: ISO sequence orthology

A LADD syndrome that is characterized by aplasia, atresia or hypoplasia of the lacrimal and salivary systems, cup-shaped ears, hearing loss, and dental and digital anomalies and that has material basis in heterozygous mutation in the FGF10 gene on chromosome 5p12.

Genes annotated directly (1):
- Fgf10 (fibroblast growth factor 10): ISO from OMIM; ISO from ClinVar PMID:25741868

Identifier: DOID:0081372
Synonyms: Lacrimo-auriculo-dento-digital syndrome 3; LADD3; LADD Syndrome 3
Parent terms: is a autosomal dominant disease; is a LADD syndrome
